Gene set: TBP (human)
Species: Homo sapiens
Database: Enrichr library TRANSFAC and JASPAR PWMs
Set type: genes with a predicted binding motif of a transcription factor near the promoter
Resource: http://jaspar.genereg.net/html/DOWNLOAD/

Genes (2482):
TDRD5, ANO10, HMGCR, PRAMEF20, RFTN2, LINC02872, REV3L, ARMC1, RAPGEF4, PTPN3, TSPYL6, GLMP, OR51I2, HS6ST3, ZNF451, FZD1, PATE3, IL15, TMC5, PRAMEF10, MAK, MLPH, TRARG1, RAB18, RGL2,
ZDHHC23, ABCG8, ITGB1, FBXO8, ACYP2, SUMO4, SLF2, CDH17, IFT80, ACOT8, WFDC12, UNC45A, ACTRT3, KRR1, ENPP1, IGFBPL1, TPTE2, DLG1, NUP37, HDX, BPIFA2, CEP126, OGN, CDK6, HECTD2,
GALK2, LIMS2, ICE2, FMNL2, CWH43, KRTAP21-3, APOC3, PLS1, GSTM1, TCTN2, LILRA2, GPR155, ZNF771, BRWD3, SGO1, BCHE, GJB6, MTRF1L, RAD52, KPNA2, SNAPC5, BBS12, SHANK2, SERPINB8, MLF1,
SCGB2A2, ZNF625, CD86, ILDR1, RNF113A, SEM1, NRF1, LCOR, AMBP, SFXN5, PXN, AMTN, TERF1, CD82, GPR85, TRAF6, RNMT, ADCY4, ABCC5, KIF20B, LRCH3, GPATCH4, INKA2, PDX1, LIG3,
SLC25A17, MSTN, PIP4K2B, MAGI3, SPINK1, CC2D2B, AK3, TNFSF18, SLC13A3, FOXA2, CORO2B, NDN, ITGA4, POU1F1, SLCO4A1, MXRA5, RARB, KBTBD7, IL31, TUBAL3, ZSWIM2, LRRC70, TTC39B, ZNF223, NR1I2,
CCL14, GGN, ASIC5, IPO8, ADAM7, HDAC8, STC1, IL17F, OR52N5, UGT1A10, JAM3, SPAG8, SPDL1, ORMDL2, MAP4K4, AARD, ZC3H12C, LMBR1, COLEC10, BIRC8, CELF6, ZNF154, AKR1C3, OR52L1, CNTN5,
PGLYRP1, RAD1, GYS2, OLFM4, CXCL17, TEAD1, FOXD4L1, ARPP21, TRIB3, INAVA, HNRNPR, TEX55, NREP, HHLA2, ZNF587, GIPC2, TP53TG3, DPPA2, GC, CLCC1, TNFAIP8, ADPGK, KLRK1, DET1, ZNF560,
CLDND1, TRIM43B, STK39, PCDHA11, NKX3-2, BEAN1, SPANXC, KRTAP10-1, FAM24B, ST14, NCOR1, VGLL3, MTRR, DERL2, THAP6, RAD54L2, PPP1R16B, NDRG1, ALG1L1P, KLF8, MGAT3, ATP6V1A, SCLT1, PORCN, CENPO,
TOMM70, MBNL3, GPR82, LOC649330, MRPL54, LILRB3, CHST7, PIAS1, ZNF823, GTF3A, TBR1, USPL1, KLHL20, ZNF615, RHOT1, ATXN7L3B, CASP8, KRTAP9-8, CCT4, ZNF546, TYW1, FAM171B, TUBA8, POLR2J2, TTLL2,
FAM199X, PDS5A, ARL15, MGST3, GABRR2, CCDC71L, TRAF1, CEP97, PAN3, HOXC9, PDK4, RXFP2, IL7, FRMD7, CARD18, CTNNA3, CABCOCO1, DEPTOR, CENPT, DDX11, FAM185A, RAPGEF1, ERBIN, SEMA3E, SSU72,
SUGT1, GUCY1A1, CNTNAP3, PLAC8L1, MAFF, GSX2, BPI, RPF1, ADGRF2P, AURKB, FAM204A, TCN1, FPGT-TNNI3K, AOPEP, NEU3, COX6A2, OR10H1, TMED5, CABLES1, TNRC6B, FKBPL, PINX1, GPR173, TNFSF4, CPT1A,
C6, SH3TC2, CD93, TAT, SAMHD1, SPDYA, GAS7, AHR, NAP1L3, SPATA9, SSB, IFT88, WDR36, ARMCX5, FGL1, AKAP19, ATG4C, CASP1, CCN2, ATG12, PATL1, C14orf39, FNBP1L, CMTR1, TMEM223,
BANK1, AGTR1, N4BP2L1, ATP9B, SCHIP1, EYA1, RAB3GAP1, UNC93A, TESPA1, THAP8, PLLP, KDM1B, SPINK5, ADH6, IQCF3, ELAC1, C5orf63, MSRB3, PDCD1, VPS13A, LINC03124, GK5, STON1-GTF2A1L, AKAP7, KCTD6,
COX8C, ZNF91, H3-3A, ZNF880, SLC14A1, SPAG11B, PLOD2, COL22A1, ERCC6L2, TMEM14EP, EGLN3, RPS26, FAM124B, DBNDD1, TMCO5A, ZNF235, ZNF26, PXDNL, NFU1, ELAVL2, GGT7, SLC5A9, NUP210L, ALDH8A1, PSPC1,
IFI44, KRTAP3-2, NENF, WIPF1, C17orf75, DBR1, MUC20, CKAP2, SLAMF6, SGK1, ZC3H8, CSNK1G3, FAT2, ZNF304, CHIA, ZNF658, SLC8A3, PACC1, RRM1, TIMM10, MS4A5, IL1RN, DDX60L, DHODH, SPINK13,
DDAH2, RHOBTB3, HMMR, KLRG2, ZNG1B, ERAP1, KCNJ6, UBN1, SOCS2, ELOVL2, FBF1, FAM120AOS, SLC16A10, ARL13A, CNPY3, TAF7L, RPP38, UAP1, SEMA6C, OTUD5, ABRA, SLAMF7, MRPS2, PAGE2, RNF38,
TNIP3, RC3H1, CALCRL, LOC647589, HDAC9, HBG2, RNF187, PCDHGC3, CACYBP, AWAT2, PDF, ABCA10, PAK3, RFX3, SLC46A3, RAE1, GBP6, LZTFL1, STXBP6, WFDC13, ATP4B, SLC24A5, AP5M1, ATP8A2, SERPINA7,
SCN2A, PARG, CAPS2, ING3, MRPL52, LSAMP, FAM219A, ANXA1, OR52N4, FKTN, SSTR1, ABCD4, GPR156, STEAP2, ZCCHC4, RADX, PTPDC1, KCNAB1, HTN3, SNX4, FAM229B, NMI, RPP14, CYFIP2, BMP2K,
ZNF563, HRH4, SLC5A12, PAK6, MTF2, RNFT2, NLRP12, KCNV1, HINT1, RHAG, LYRM1, OLIG3, PLBD2, PPP3R1, PNLIP, BTG1, MUC7, HCRTR2, ORC2, CX3CR1, VTI1A, PDE4D, ABHD12B, ICOS, MAGEE1,
PHTF2, CDC42EP3, NDUFB7, POLR2J, GTPBP8, ANTXR2, GPHN, ZNF385D, CTSV, ENPP6, MAPK10, RASSF2, KRT1, ZNF716, CCDC125, RAI2, DTNA, SQOR, RAB6C, MAN2B1, INTS13, CD2, SELENOK, TLR7, MAGEH1,
IPO7, RAB3IP, ARMCX3, GNRH1, GABBR1, NLGN4X, ETHE1, KLHL2, DRD3, RICTOR, TDG, IL36R, TNIP1, MBD3L3, KAAG1, LRRCC1, KIAA1586, LRIT3, BRS3, PDCD7, ZNF45, H1-3, LCP1, GMEB1, FBXO11,
PDE1A, COL28A1, PUM2, H2AC18, ZNF318, BTNL8, FLYWCH1, SLC27A6, SFXN1, TCAP, TMSB4Y, KRTAP26-1, ALOX5AP, PPARGC1A, ORMDL1, MTNR1A, KLHL41, NRXN1, EPB42, NT5C3A, STARD5, SLC29A2, GATB, RIPOR2, MMADHC,
HIPK2, MYO3B, PIK3R1, CYBB, SAP30, REPS1, GPT2, HDLBP, C9orf163, TOR1AIP1, PABPN1, SORBS2, DCLRE1C, SNAPC1, MOK, ZRANB2, UNC80, BUB1B, TEDDM1, CHEK1, AMY2B, ACBD6, PSMA8, C1orf74, GNGT1,
RGS5, L3MBTL4, BEND4, NARS2, SYCN, SLC35E2A, GBP3, ANKK1, YAE1, SLC35D1, ZNF626, POTEC, TRIM4, PWWP3B, PEX5, ANO6, LACTB, MIER1, LY75-CD302, FAM177A1, SYK, TOX2, NAV2, PDE4DIP, IMMP1L,
VCX, CLCA1, CHAMP1, TRIM45, NOS1AP, CXorf51A, MS4A14, CRIPAK, ZNF430, LGALS8, OR56A1, MARCHF4, STRIP1, SLC4A5, EDNRB, PRDM15, GSDMC, PDGFB, NLRP14, CTRB1, CWC22, TRIM15, CCDC77, NFXL1, CYP4B1,
MLANA, RCBTB2, STPG4, GSPT2, TTC39A, DUSP22, TGDS, PHYHIPL, USP38, HIBADH, ATP6V1G3, FAT3, HMSD, RPS29, PRAMEF9, EFR3A, CCDC81, UTP6, MPZL3, NEXN, KRT26, IFT70B, BTC, ARHGAP26, DTHD1,
ETV5, HRNR, POLH, GAS2, A1CF, C5orf15, RDH11, TMEM252, HORMAD1, MPHOSPH6, LRATD1, ARL11, KIFC1, ZNF382, ZNF677, CTXN3, C3AR1, SPRY1, GRPR, PLEKHA5, CTR9, MXI1, ZNG1E, QRFPR, OR51B2,
MATCAP2, COX16, ZNF770, LSM6, TMEM70, NKX3-1, EID2, CHRM3, IL2RA, CCDC68, TPP1, MYPN, PPP1R3A, VPS54, FBXW10B, TOX4, SMAP2, RMND1, AOX1, AGGF1, COX7B, RNF180, TRIM49D2, OR10J1, DHRS4L2,
OLFML1, XIRP2, SLFNL1, EVPL, SIDT1, SLC2A12, COG5, NET1, MFSD11, MKRN3, GCC2, MID1, CDO1, CCDC126, CPO, SPANXB1, PURB, PBRM1, DCTN5, DENND6A, FFAR4, ANKRD22, RBM4, HBG1, KIF2A,
DELEC1, SYTL2, FAM174A, CYLC2, RRH, GARIN3, CDC42BPA, ZFYVE1, KCNIP2, PLSCR4, CSMD3, RTL1, CD40LG, DUSP11, GOLGA8B, G3BP2, SLC9A6, ABL2, DTNBP1, C6orf52, PSMD10, PRKACB, NIP7, DCDC1, UBA1,
MEF2C, ANO3, TIMM9, ESF1, ALG5, LOC389493, TANK, DCPS, GTF2H4, HEPACAM2, PDC, OVCA2, FBXO43, TTC9B, HGS, APLF, GYPE, DCDC2, GFPT1, TUBGCP5, OTOGL, PCDHA4, APOC2, UBE2Z, RPL10L,
FYB2, CHORDC1, POT1, ARID4A, GLRA2, COL9A1, PAG1, NARF, CRISPLD1, PABPC3, KRT20, VPS13C, TCF20, GOLM1, PEF1, LSM7, SCG3, DCX, PCBD1, DLGAP1, IL18R1, USP47, ARSB, CDC45, SI,
SAPCD1, LMO3, ZCCHC3, PFKM, KRT6B, MEPE, PPM1K, HLF, BTG3, OTOA, NEK1, ZNG1A, ZNF213, TRIM56, PACRGL, DHX32, VPS37A, SH3D19, FAM3B, DNAL1, PRAMEF6, NR4A3, EPHA7, MAP9, BTBD10,
SYBU, GJB3, NARS1, PDE7B, ADAM15, ODAM, ARSD, BEX1, RNF103, NDUFB6, ZNF800, MCHR1, UBXN7, ST8SIA2, KRTAP9-4, ADH7, FGG, ACTBL2, MAFIP, GNPDA2, TNPO1, SAMD4A, TEP1, GAA, DMAC1,
RAB38, CSRNP3, THAP4, SLC22A1, ADH4, CMTM7, SOX13, TLCD2, KERA, KIR2DL2, DPP3, TAP2, ZRANB1, PDGFRL, NRG1, PRNP, BORCS5, CYYR1, HSPD1, UBQLNL, AKR1C1, PPCS, PPP1R9A, MFAP1, CUL2,
FAM3C, VWC2L, C17orf58, PPAN-P2RY11, FHL1, PLPPR1, ABHD13, SLC25A24, RAB36, CDH19, H4C16, CEP78, KLHL25, SERPINB3, TSBP1, SLC9B2, CCL3L3, C1GALT1, KRTAP19-8, TAS2R13, ALG10B, C22orf42, LEKR1, RGS19, CCDC82,
IL6ST, FASTKD3, SERINC2, LCE3E, OR11H2, DCT, TCEAL7, MYLK4, GCSAM, PRH2, FOXO3, ARRDC1-AS1, EPN2, PPP2R2A, NBN, A2M, SPSB4, GUCY2D, MBD3L4, PCDH12, B3GNT6, ZNF266, PIK3IP1, GPR174, ASB5,
SPP1, SHCBP1, EIF2A, LRRIQ1, FOSB, CRH, WBP1, COMMD3, WFDC3, HMGB2, UBE2E1, ALDH18A1, SHC4, KRTAP4-12, RXFP3, AQP10, ELAVL4, LILRB2, MCHR2, TMEM81, LAMC2, OR52K1, MARCHF11, CARNMT1, TAF1L,
FH, UTP14C, IFNA2, MAP3K7, XPR1, ZKSCAN3, PHACTR2, ALDH1A2, AMD1, LINC02915, KRTAP10-5, HMGN3, PNKP, MIF4GD, HOOK1, CNGB3, SPANXD, C4orf33, EGR4, ELF2, KRT82, KRT28, SLC39A8, ZSCAN18, IL18,
TMTC3, CDKN2C, SRPK2, BTBD9, ADGRG7, SPDYE3, TMEM100, NOX1, GLT8D2, MTMR14, APBA3, SLC3A2, ZFYVE9, ANXA3, SPRED3, CD200R1L, ARHGEF26, PLK4, ME3, MBD3L5, IFT172, GORAB, NHLH1, GEMIN2, ZNF549,
AFP, CFAP263, COMMD1, ZNF112, SHOC1, QTMAN, TBCK, FTO, ATP6V1H, TMEM92, CRYGD, KTN1, AKIRIN2, KIR2DL3, GLA, TDO2, MLLT3, POMZP3, SELE, CMKLR2, MARCHF10, NUP88, PDE4B, TGM3, CILK1,
ZNF502, CENPA, CAB39L, PPRC1, CYBC1, CDIN1, SLC25A37, USP10, IMPG2, RIMS1, LILRA6, TMCC1, NAA11, PHIP, GABRA6, MSMO1, DEFB4A, SLITRK2, GPR4, RPS15A, CD109, ABCC9, AGER, LIG4, KIFAP3,
CRISP2, CARD8, CCDC28A, FAM120C, KCNJ1, SLC38A10, BAAT, C15orf32, DEFB110, SPATA13, HSD17B13, ACP2, SMYD1, OR4M2, NCAM1, SLC7A11, UPF3A, PHGDH, OCLN, ABLIM1, LAMA2, ARB2A, IFI27, DENND4C, PAM,
CLXN, OR5B12, GPR34, SPTAN1, NHLH2, LIPA, LSM5, PIR, SCRG1, SIRPB1, APCDD1L, CETN3, CSNK1A1L, CD36, AGL, EFCAB3, TEX13A, MRPL32, CASR, ETFBKMT, RUNX2, TBX22, SDC4, CCDC88C, SPATA46,
P2RY12, SLC6A7, AHSA1, GCLC, TMED4, SAMD12, GRIK2, PLA2G2A, CDKN1A, CSTA, SLAIN1, CXCR4, NNT, EDEM1, MKS1, G2E3, FYTTD1, DNASE2B, SLC9A2, GPR135, CFAP100, TDRD6, GPRASP3, ETNK1, CYP2E1,
KCNE1, TMEM94, PRLR, MAGEB10, HOXD13, WDR13, ZFYVE28, TAS2R7, KRT25, ACSL4, ABHD12, PEX12, FGL2, RWDD1, C3orf62, CEP15, C1QTNF3, ERLIN1, MAGEC2, RAB40A, FOLH1, HS3ST3A1, HLA-DQB1, CYP2C8, RBMS1,
KRTAP3-1, NPFFR2, EVPLL, SCAND1, MCC, COX7A1, RUNX1T1, VN1R10P, NMBR, DEFB129, HOXC6, RAB3GAP2, IKZF3, LOC440563, FYB1, TRIM10, EIF4EBP2, TNC, LHFPL1, FGF14, CYP24A1, H2AC16, BTN3A2, CTSS, CNTNAP3B,
CD163L1, DST, GRSF1, TP53TG3B, SAA4, ENTR1, FAM3A, IL26, SLFN13, MIPOL1, SLC24A1, FXN, TUSC3, FBXO34, RAB9A, RIOX2, RBM20, NEFM, MGC87042, C6orf163, TFAP2B, CSTF2T, CLDN10, KLF9, CACNG2,
CHRNB4, CPLX4, MAP3K19, DMD, MAP4K5, ALPK1, ACTA2, RMI1, IFNA21, NTS, AMDHD1, CD96, SPRED2, AEBP2, UGT1A6, RNF144A, FAM13A, RANBP3L, UBE2O, HBE1, CFAP276, SAMD13, TGIF1, RAI14, SDC2,
SLA, METAP2, AKR1C2, ZNF782, ZPLD1, DCN, PPAN, UBC, ZNF43, SLC17A8, PIM1, OR5B2, FASLG, KDM8, CA1, DHRS4, CCDC33, ALKBH1, RAD51AP1, ARL6, PLEKHS1, CLEC2B, CCDC14, GYPB, TAOK3,
BIVM, ANKRD50, SPCS3, MT1M, COL10A1, MYOT, DEFB107A, MS4A6A, MAST4, LRRC19, PLA2G2F, FAM111A, ATP5F1E, WDR17, FIP1L1, CAV2, MORN4, SETDB2, HDDC2, MITF, ACADL, TGFBRAP1, CCNQP1, TPT1, BRAP,
VNN2, OR51M1, ACIN1, GPR33, MRPS30, PCDHGA11, CRISP3, OR3A2, FAM114A1, GABRG2, LACTB2, BHLHE22, CRB1, OMG, SLC10A6, MT1E, PM20D1, MPPED2, PRR16, PRSS23, CLEC1B, MRAP, RAPGEFL1, ZFAND5, PDE8A,
PRAMEF15, PTGIS, AMPD3, MTUS2, LCE5A, NHLRC2, GDAP1, CFAP299, C10orf90, NPY1R, ELP6, SLC2A14, TMPRSS11B, CENPBD1P, KRTAP7-1, PEAK1, HOXD10, SGCA, RTL3, MCM3, RPS6, MTMR10, EXOC6B, SRPRB, PLG,
RP9, DMRTB1, CCDC172, SCN1A, PPP1R3D, ACTR2, AP1M1, ZP4, TAGLN3, TMED9, ADAMTSL1, INTS6L, ARHGEF10L, KRTAP10-11, SHISAL2B, CREG2, TC2N, ZNF775, TMEM140, OR4C12, GPR171, VGLL4, SYS1, MGAT4C, ZNF572,
LDLRAD3, AP4S1, S100A10, LTBP2, IMPDH2, ATP5MJ, CYP7A1, ZNF441, IGSF6, LPP, HNRNPU, RBFOX2, FUZ, KL, TCF7L2, STX6, NAALADL2, GABRA1, CFAP20, RYR2, EPO, SRSF8, TENT4A, CLCN1, MYOC,
PRDM2, PUS10, NSD2, PFDN4, RBM41, OPRM1, TMEM255A, MSR1, ATF6, GLYATL2, ADK, PNMA1, PRR27, CCDC54, AP3B1, ASB14, TBX21, ZDHHC4, NAT1, MRPS22, CSRP3, NBPF15, VN1R2, FKBP5, NXF3,
FASTKD2, NUBP1, DSCAML1, MEST, WDR27, BMX, ZNF280A, RCN2, HELLS, EXOSC3, ERG28, ZNF768, THUMPD3, VCAM1, POLI, ZNF444, UGT1A1, GJA8, LOC644538, GRIP1, FOXD4L3, KRTAP6-3, SLC25A26, H2AC13, SLC6A15,
ILDR2, TOPAZ1, INHBA, MIDEAS, RNF6, DHRS9, PEX11A, SEMA3A, MTBP, ARSK, VHL, CYP20A1, ZMYND11, MBOAT4, CNIH4, SIGLEC5, CTSK, AP1B1, SSBP1, MTHFD2L, TES, SFTPC, LETM2, POGZ, ETV1,
TRAFD1, CWF19L2, ARHGDIB, ADAM32, HLA-F, TRIQK, FHL5, SLIRP, GABPB1, PON3, SCP2, OLR1, BPY2, TRIP12, MORN1, ENTREP1, ZNG1F, CLEC4E, ZNF879, RBBP6, LINGO2, ACSS2, NOLC1, PTP4A2, AURKC,
ABCB11, CLGN, RUFY3, GBP1, CIMAP1D, MOBP, TMPRSS11D, MAEL, CYP4F11, TRPM6, TRIM62, ANK2, GPR22, RC3H2, ACRV1, UBR2, SMCO1, GZMK, F2RL2, OSBP, GMNN, USP2, DTX4, WASF3, FN1,
SMIM21, RTN1, CIP2A, RTN4RL1, POLQ, DENND2B, SPATA19, LOC286238, ZNF683, TRIM67, HEATR1, ROGDI, LIN28B, AGPAT4, LOC100132288, ALOX12B, RNF170, IFNA17, DPP10, GADL1, FEM1C, MDC1, AGO2, ATRN, PATE2,
FGFBP1, TSPYL5, NOP10, CYP4X1, TBC1D13, WBP1L, C1orf146, RBMX2, UTP20, ASCC1, ANXA10, BIRC6, CD69, SEC23B, ZNF107, INO80B, NAALAD2, PKD1, ATPAF1, CWC15, TENT5D, KRTAP4-4, CFI, SLCO1A2, TSTD2,
VIT, FAM25A, DGKB, OS9, CLLU1, IL17D, MOB4, ZBTB10, PLCB4, GCK, DNAJC5B, IFNA7, SOCS5, PIWIL4, FMN2, MRPL47, DRP2, ASAH1, LCE6A, VAV3, ACSBG2, SMARCE1, TANC1, CFAP69, KIAA0753,
FPR1, FAR1, PTCHD3, NBPF1, BFSP1, TRMT10C, P4HTM, SPAG11A, ZNF780B, TMLHE, NVL, CNTN3, GAP43, CRYM, NCOA5, IRAK3, DCTPP1, RRP1, NDST3, GUCY2F, HTR1E, RFX4, PCDH20, NKX2-4, PIKFYVE,
KRTAP1-5, EIF4E3, SYNPO2, ZSCAN5A, ZFP64, NXPE4, ABAT, PELI1, ABHD5, LOC100132247, IFNA4, CEP68, ZNF281, TXN2, OR51E2, GLYATL1, SERPINI2, KDM5D, ANKRD54, MYO1E, RABL2A, MAB21L2, MEGF10, IL36RN, FGF12,
DDAH1, PCDH11X, MTIF3, ABCG1, PARP9, CALM1, MRPL22, IGSF10, ADGRF1, SPON2, RPL3L, CTSO, ITFG2, HSFY2, C1orf35, GTF3C1, ESRRG, SYNPR, NDUFA12, UACA, PAFAH1B2, FRK, CALD1, LUZP1, ZYX,
FILIP1L, PLAGL1, GPLD1, RBP7, SCARA5, CRNN, RPP21, ISCU, CHRM5, CHMP2B, ZNF20, MYB, SENP8, GRAMD2B, RASSF8, RPL37, GLS, SMC4, TSHZ2, RTN4, GLRX2, CTAGE4, KLRC4, FCER1G, SLC28A3,
SLC6A2, DHFR2, RHEX, CLC, HSPH1, RPL28, FCRL2, KIR2DS5, E2F5, PCNX1, CYSLTR2, ELOC, BAALC, TJP1, CH25H, PKP1, GPR176, ELMOD1, C11orf86, KLHL1, RPE65, NHS, EIF2AK4, ELAPOR2, PCLO,
PISD, GPR3, TCEAL9, PSD3, UBE2K, MMRN1, TRAM1L1, EWSR1, CNGA1, RABGAP1, CCDC13, EQTN, SLC7A6OS, DDX52, KLRC4-KLRK1, ST8SIA3, YIF1B, DOCK7, ROPN1, ZNF283, FCER1A, TMEM184C, SCAMP3, THY1, SLC22A15,
C10orf53, ZNF654, SYCP3, RNF19A, RAB34, IFT27, NEB, GNE, MMP7, UGT1A8, C4orf17, RABGAP1L, KRTAP10-4, NEDD4, DNAH2, RANBP3, PELO, RTEL1, AGXT, DNAJA2, FABP7, TIPIN, PMP2, PYGM, FAM53B,
SPIN2A, ARHGAP42, ZFX, PIP4P2, ZNF254, SPTLC3, COQ5, SIGMAR1, CSF2, TRIM59, TUBGCP2, KLKB1, HIKESHI, PMCH, MIR646HG, GALNT1, PITX2, ACTRT1, IFRD2, CRISP1, ZNF684, MAPK7, GNAT2, SLC4A4, IPCEF1,
KIR3DL3, NSUN3, SLC39A10, KCNJ4, CLDN16, DACH2, NT5DC1, PGBD5, MPP1, PRAMEF11, KPNA1, ZNG1C, PCCB, PCP4, LRP10, TUT7, CFH, H1-4, PEG3, CD274, OR2B3, BRWD1, PHC3, SYNGR1, VWA5A,
KAZN, NFRKB, ZMYM6, RNF128, PPP1R10, IL16, SBDS, FAM135A, TRPC3, YARS1, AKR1C4, VCX3A, SMARCA2, IFNAR1, MAGEF1, ZNF567, ZNF721, GNAQ, TUFT1, PDE7A, STOML3, GCNT1, TLR8, TBC1D20, COMT,
PRR32, ANKEF1, BABAM2, NOS1, CCN1, ARMC3, SNHG32, CES3, MYH4, SNRPF, LAPTM5, CABIN1, CALHM5, ZNF221, RGS13, FAM168A, ANKRD10, GFM1, KRTAP25-1, RBP3, CD44, FAM149A, POTED, PIERCE1, C11orf52,
GGH, EXT2, CLEC2D, ZNF462, PARP2, FGA, DSP, H3C10, BPY2B, TAFA2, CLEC1A, TNFRSF1A, CELF2, CYP2U1, PPP1R12B, GSTA3, DCAF6, NYNRIN, PCCA, S100G, RNF144B, RBM48, FBXL21P, THG1L, EPHB3,
TCEAL1, LCE3C, DIO2, ZHX2, RASSF5, CCDC60, RRP12, SLC5A6, CCDC88A, VCY1B, GPATCH2, SGF29, MN1, NEO1, LRRTM2, ZBED8L, METTL9, HNMT, RBM25, INPP4B, SMC2, CYP39A1, SCAPER, KCNMB3, GALNT13,
WIPI1, PLEKHD1, PPP2R3A, CETN1, NOP9, PIRT, FBXW10, ARHGEF7, UPP2, CISD2, POLK, DIAPH3, ATXN1, IL33R, TRPV5, OR12D3, SPANXA1, CD46, BRIP1, GTF2A1L, ADGRF4, DAAM1, PLCD1, C8orf34, PRKG2,
BDNF, PCM1, OR2S2, ZBTB49, EIF3E, SPATA31G1, EDDM3A, NEDD9, IFNA8, SH3BP5, RIT1, ASPM, PDE11A, SLC26A7, CST8, TRPV3, GPM6A, GSAP, NEUROD6, CRYGS, MYBPC1, CREM, AREG, FBXO9, WLS,
SLC45A2, PDCD6IP, EPS8, TNFSF15, PJVK, ERG, TMEM176B, STX17, USP12, CDH2, FETUB, KRT12, SLC30A9, LCE1E, NPIPB3, SPANXA2, ADAT2, RNF212, PCDHA6, MYL1, TRAK1, RNF222, COL1A2, FABP4, PLGLB1,
CLDN17, ST6GALNAC1, ZDHHC15, ETV4, ASB17, ZDHHC13, BPY2C, PATL2, EYS, LIMS1, CCR2, AFAP1L1, AGPS, SPRY4, DYNC1I1, VCPKMT, PABPC1L2B, SLC12A6, AKAP14, HEATR3, C6orf118, TLL2, TTC5, MMP26, WDSUB1,
TRMT11, NAPA, KIF21B, CIMAP2, SLC25A46, FER1L6, ANKRD29, SEPTIN1, KNL1, GPR65, FXYD6, BAX, ANKRD28, KRTAP1-1, ATP8A1, RORC, ZNF577, MTRNR2L5, NFYC, HTR2B, IL13RA1, ABCG5, KLHL3, ZNF711, POSTN,
DEFB107B, STK17B, ZNF79, KRT24, CHERP, CHD8, SPATA18, TMEM54, ZNF211, PCDH18, CNR1, PGM3, KRT40, UGT2A1, NCBP2, LAMP5, ANGPTL6, PSD4, CUX2, CDC14A, SYNPO2L, CAPSL, FUT8, AP1G1, PINK1,
SLIT3, EFHD2, C8orf76, MTUS1, SNCA, CXorf38, RAB14, TBX3, LMO4, FOXP2, DDX59, TET1, THSD7A, VSTM2A, ATP13A4, CNTNAP4, VIP, RFC4, SPEF2, SDHB, TECRL, SLC25A18, MROH7, TMCC2, TMEM160,
KCNIP4, GYPA, FOLH1B, GNB5, WDR49, PCDHA12, NXT2, RBMXL2, SLC8A1, SPDYE4, LGALS9, DCAF8L2, CADPS2, ALDOB, ZNF510, C6orf58, BAMBI, CIPC, LIX1, DKK1, PRKAA1, GPR75, INSYN2B, SMC1B, ZNF438,
IL2, SOX15, PLGLB2, THEMIS, DNAH14, HAVCR2, DUT, HLA-DQA2, OCRL, PRDM13, TGM7, DAO, GEMIN7, VCY, FAM47C, STRAP, VWA5B1, MATR3, ABR, PIGM, BTF3, FRG2C, CYP4A11, KRT2, SUCLA2,
EDRF1, TAX1BP1, COX10, STING1, CCT6B, TTC21B, POU2AF1, SCFD1, UTS2, UFM1, C4orf36, RFTN1, DYSF, ILKAP, AS3MT, ASPH, NPL, RPA3, SELL, MYO1D, FLG2, ADAM20, TPD52L1, PRH1, PLA2G5,
DEFB103A, CD58, FAM133B, TEX35, GARIN6, PDGFD, IQUB, COIL, MANBA, EML1, MCF2, UBA5, KDM3A, SERAC1, NCKAP1L, PRAMEF8, TMSB4X, ETNPPL, MCTP2, ERMAP, PAPPA2, TMEM167A, AMELX, ABCA13, OSTC,
NEURL1B, FCRL5, GIMAP1, C5orf58, SNX27, MARS2, TRMO, VPS53, PRPS1L1, ZNF121, TCP10L3, HSFY1, PLEKHG5, MYCBP2, CCL18, SERPINB9, RPL23A, FBXW7, TAPT1, DCUN1D4, ST6GALNAC3, PLS3, PPP1R1C, CARD17P, ACKR4,
HBQ1, MBNL2, IRF6, CX3CL1, OPA1, ADTRP, PNLIPRP3, MTHFSD, CAPN6, HERC4, CDYL, ARL4C, GLDC, TMEM131, POPDC1, SLCO1B1, CBX3, PRAMEF4, TCEAL3, DIAPH1, TNFRSF19, GPBP1, RWDD2B, DDR2, HELQ,
ANKS1B, NIT2, ACBD5, TXNDC15, KRTAP13-2, DYRK3, ALX1, ELOA, MYOCD, THAP2, ZNF385B, SIRT5, HMGB1, RP2, GALC, LLPH, ANGPTL5, NCALD, FGFR1, MPHOSPH9, ERLEC1, VCX2, S100A11, ZNF614, PLXNB3,
RABL2B, ZNF784, HLA-G, CFAP61, MSS51, AMMECR1, TAS2R1, PSMF1, CYP2C9, GRAMD1C, ABCA6, FLNA, LOC100288255, DAOA, TRAPPC13, GJB1, ST3GAL2, BLID, PGM1, IFNE, TDRKH, TTLL4, SCAF8, DPT, SSR3,
CCDC7, UBE3D, OR10A4, CYB5R2, GPR18, OSBPL8, EXOC1, LYPD5, MRPS24, OTUB2, APOA5, ADH1A, NPC2, C4BPA, ZNF250, SCGB1D1, METTL5, INIP, ABL1, CREB5, TLL1, NFIB, SIGLEC6, CCSER1, SPIN4,
FAM184B, GJA9, CNOT2, POLR1B, MTMR7, SPATA12, MYNN, WASHC1, UBE2NL, ADD3, SH3BP2, NOX3, MYL4, AP2B1, STARD13, DDX10, RSPO2, TMEM207, TRIP13, RPP40, H2BC13, CD300LD, SLC4A10, TSC22D1, CACNB2,
CHRNB1, SRGAP3, MRGPRX2, MSX2, RASAL2, FPGT, LINGO4, UGT2B10, LRRC32, SIT1, ASB11, COQ4, FGGY, TXK, NKTR, ZNF354B, ITPKB, CHMP7, IL34, KIR2DS3, TMEM106B, PEBP4, TXNL4A, KRTAP22-2, FIBIN,
PSEN2, NUDCD1, SYPL1, CCNA2, MYCT1, CDK7, COA8, CLDN2, USP30, TMOD2, IMPG1, HLA-DQA1, DHFR, MSMB, PPP1R8, INTS6, MEF2A, HESX1, SCO1, GLIS1, NUP205, PRR9, XCL2, MTIF2, PARP8,
CHD1L, KCTD3, LEMD1, MAGEB16, LDHAL6A, CCDC138, ANKRD52, ABCB5, MED27, ZSCAN12, WASHC4, GTF2H1, AMY2A, KRTAP10-9, MMP3, CPA2, KRTAP4-2, GPR183, ADGRF3, RALYL, KIAA1549, NDC1, NAV3, KRTAP17-1, PCDH11Y,
IFNA10, TMEM263, NUDT5, SPATA31H1, SLC13A1, SLC9B1, CFAP43, ARHGEF10, CYBRD1, ROR1, H2BC11, GNG5, CXCR3, UBTD1, TPH1, PLAT, ITGB6, RSAD2, MS4A13, PLP1, PTH2R, PARP12, PLSCR2, GOLGA8A, CCNB3,
MLLT10, NCF2, TMEM212, ID1, HABP2, TP63, HTRA4, DSTYK, PTPN20, ENTHD1, ITGA2, FAM13C, INTU, AWAT1, ALS2, FAM162B, PEX2, MCOLN3, USP14, NMS, ECHDC3, PKIA, MPEG1, SPTSSB, PLCH1,
RGS17, UGT1A9, RPN2, LY75, NR2C2, TPCN2, STX18, C1orf226, KLRD1, HHAT, ZNF317, ACVR1B, KRT10, RUFY1, CHAF1B, SCEL, JCHAIN, CCL28, FAM91A1, AMOTL1, OR2L2, SLC18A1, NTAN1, DCTN1, DCAF16,
DSC1, HTR4, FSCB, WDR76, CLN5, XKR3, AMELY
